microRNA set: GO0060670 branching involved in labyrinthine layer morphogenesis
Species: Homo sapiens
Database: miEAA, miRWalk GO mature

microRNAs (20):
- hsa-miR-1-3p
- hsa-miR-100-5p
- hsa-miR-106a-5p
- hsa-miR-124-3p
- hsa-miR-125b-5p
- hsa-miR-16-5p
- hsa-miR-186-5p
- hsa-miR-19b-1-5p
- hsa-miR-19b-3p
- hsa-miR-203a-3p
- hsa-miR-26a-5p
- hsa-miR-26b-5p
- hsa-miR-30c-5p
- hsa-miR-335-5p
- hsa-miR-34a-5p
- hsa-miR-378a-3p
- hsa-miR-433-3p
- hsa-miR-7-5p
- hsa-miR-92b-3p
- hsa-miR-93-5p
